# cytoophidium

Organism: Pseudomonas aeruginosa PAO1
Source: Gene Ontology annotations
Aspect: cellular component
Evidence codes: IEA electronic annotation

A filamentous, membrane-less subcellular structure composed primarily of polymerized metabolic enzymes, most notably cytidine triphosphate synthase (CTPS). Cytoophidia are evolutionarily conserved structures found across archaea, bacteria, and eukaryotes.

Genes annotated directly (1):
- pyrG (CTP synthetase): located in, IEA

Identifier: GO:0097268
Parent terms: is a supramolecular fiber
